Organism: Oryza sativa
Source: Plant Cell Marker DataBase (part 2 of 4)
Tissue: root epidermis

Markers, scrna-seq evidence, continued:
LOC_Os06g44180, LOC_Os12g04270, LOC_Os01g24764, LOC_Os10g13914, LOC_Os03g18620, LOC_Os07g42950, LOC_Os02g52780, LOC_Os03g60720, LOC_Os08g16050, LOC_Os01g07720, LOC_Os08g38600, LOC_Os02g35130, LOC_Os06g41450.2, LOC_Os10g33630, LOC_Os12g36880, LOC_Os03g14130, LOC_Os02g35144, LOC_Os11g12050, LOC_Os01g38580, LOC_Os01g54620, LOC_Os01g16030.1, LOC_Os03g57310, LOC_Os02g40820, LOC_Os05g02520, LOC_Os09g23370,
LOC_Os05g39050, LOC_Os05g11140, LOC_Os10g42750, LOC_Os10g21130, LOC_Os07g20410, LOC_Os06g35480, LOC_Os08g41810, LOC_Os07g49270, LOC_Os02g36870, LOC_Os02g34940.1, LOC_Os07g22640.1, LOC_Os06g06780, LOC_Os05g38640, LOC_Os12g01170, LOC_Os08g33640, LOC_Os01g04950, LOC_Os05g50510, LOC_Os11g05170, LOC_Os09g04339, LOC_Os01g13120, LOC_Os02g01730, LOC_Os02g52380, LOC_Os07g29640, LOC_Os10g39200, LOC_Os04g35560,
LOC_Os07g07030, LOC_Os03g58890, LOC_Os06g15400, LOC_Os01g59819, LOC_Os08g39500, LOC_Os07g35300, LOC_Os07g09010, LOC_Os02g45540, LOC_Os03g27320, LOC_Os02g51890.2, LOC_Os02g07060.1, LOC_Os10g02040, LOC_Os12g03090, LOC_Os05g12481, LOC_Os07g37310.1, LOC_Os01g58020, LOC_Os07g13270, LOC_Os03g45220, LOC_Os07g10110, LOC_Os05g43460, LOC_Os01g71262, LOC_Os03g16230, LOC_Os08g08020, LOC_Os01g07370, LOC_Os01g73970,
LOC_Os03g15020, LOC_Os03g59180, LOC_Os04g48710, LOC_Os07g30970, LOC_Os03g11300, LOC_Os03g19280, LOC_Os10g39470, LOC_Os07g32010, LOC_Os05g35810, LOC_Os05g44760, LOC_Os03g11890, LOC_Os12g27520, LOC_Os04g57200, LOC_Os11g13670, LOC_Os01g58039, LOC_Os05g34070, LOC_Os08g04230, LOC_Os01g65670, LOC_Os05g07650.1, LOC_Os01g41900, LOC_Os02g07480, LOC_Os03g08024.1, LOC_Os06g51524, LOC_Os07g09720, LOC_Os09g23770,
LOC_Os02g06090, LOC_Os06g43710, LOC_Os04g33350, LOC_Os07g02440, LOC_Os09g37180, LOC_Os10g39120, LOC_Os03g25330, LOC_Os01g23620, LOC_Os11g05562.1, LOC_Os01g73120, LOC_Os11g14220, LOC_Os02g21269, LOC_Os01g51800, LOC_Os08g43090, LOC_Os05g46890, LOC_Os08g37060.1, LOC_Os06g30640, LOC_Os08g27720, LOC_Os02g46962, LOC_Os11g26570, LOC_Os07g01250, LOC_Os08g14570, LOC_Os01g48280.2, LOC_Os02g13260, LOC_Os07g41820,
LOC_Os05g30860, LOC_Os03g22810, LOC_Os03g13520, LOC_Os01g59150, LOC_Os03g61590, LOC_Os01g64860, LOC_Os11g18170, LOC_Os02g33550, LOC_Os02g11830, LOC_Os09g38740.1, LOC_Os07g44140, LOC_Os08g13350, LOC_Os04g50176, LOC_Os05g41030, LOC_Os03g28990, LOC_Os01g52230, LOC_Os03g61920, LOC_Os12g40510, LOC_Os05g49140, LOC_Os01g48960, LOC_Os05g38000, LOC_Os02g15610, LOC_Os06g04530, LOC_Os04g17100, LOC_Os08g44770,
LOC_Os03g13760, LOC_Os01g02020, LOC_Os07g46700, LOC_Os01g47330, LOC_Os08g03870, LOC_Os03g14170, LOC_Os09g39940, LOC_Os05g01310, LOC_Os06g12630, LOC_Os10g26570, LOC_Os02g03850, LOC_Os06g45300, LOC_Os07g09680, LOC_Os02g01720, LOC_Os03g58130, LOC_Os02g50740, LOC_Os01g03650, LOC_Os03g49600, LOC_Os08g28840, LOC_Os07g44280, LOC_Os05g09550, LOC_Os01g57960, LOC_Os02g47650, LOC_Os12g36610, LOC_Os04g44820,
LOC_Os03g58940, LOC_Os10g36200, LOC_Os08g45010, LOC_Os11g11890, LOC_Os10g22570.1, LOC_Os03g55070, LOC_Os03g60360, LOC_Os06g44250, LOC_Os10g25830, LOC_Os04g46830, LOC_Os03g48940, LOC_Os02g52170, LOC_Os05g39250, LOC_Os07g14270.2, LOC_Os06g09840, LOC_Os07g08710, LOC_Os06g13680, LOC_Os06g19680, LOC_Os06g50920, LOC_Os01g40570, LOC_Os05g35190, LOC_Os01g12390.1, LOC_Os08g42490, LOC_Os07g44650, LOC_Os04g45810,
LOC_Os05g31290, LOC_Os10g42870, LOC_Os02g03130, LOC_Os02g09460, LOC_Os08g02030, LOC_Os04g21320, LOC_Os10g41520, LOC_Os02g32350, LOC_Os01g04650.2, LOC_Os07g40260, LOC_Os06g50300, LOC_Os03g07870, LOC_Os03g55720, LOC_Os05g38550.1, LOC_Os07g49114, LOC_Os05g12280, LOC_Os11g03920, LOC_Os03g22330, LOC_Os01g12000, LOC_Os04g46650, LOC_Os07g48244, LOC_Os03g28420, LOC_Os11g40140, LOC_Os10g33910, LOC_Os07g46860,
LOC_Os01g26160, LOC_Os07g44744, LOC_Os01g04050, LOC_Os01g26920, LOC_Os10g26660, LOC_Os07g33660, LOC_Os01g01620, LOC_Os04g38810, LOC_Os01g61510, LOC_Os11g02480, LOC_Os03g16160, LOC_Os07g10970, LOC_Os01g08450, LOC_Os01g22990, LOC_Os02g57260, LOC_Os03g59220, LOC_Os04g37690, LOC_Os08g40620, LOC_Os08g36480, LOC_Os02g56810, LOC_Os01g60190, LOC_Os05g39930.2, LOC_Os12g38640, LOC_Os02g14890, LOC_Os07g44350,
LOC_Os01g62870, LOC_Os09g31080, LOC_Os08g38710.2, LOC_Os11g33050, LOC_Os04g25740, LOC_Os09g34970, LOC_Os04g42020, LOC_Os02g43720, LOC_Os09g25570, LOC_Os01g15320, LOC_Os04g45090, LOC_Os06g10520, LOC_Os12g27930, LOC_Os05g35970, LOC_Os04g59200, LOC_Os05g04210, LOC_Os02g34950, LOC_Os10g40480, LOC_Os08g04630, LOC_Os06g01360, LOC_Os03g20520, LOC_Os04g56300, LOC_Os02g43750, LOC_Os09g36670, LOC_Os02g51790,
LOC_Os03g09060, LOC_Os11g14140, LOC_Os09g33830, LOC_Os06g06160, LOC_Os03g44450.1, LOC_Os01g50910, LOC_Os02g02860, LOC_Os01g13770, LOC_Os03g05620, LOC_Os04g42760, LOC_Os01g55270, LOC_Os09g25290, LOC_Os03g22770, LOC_Os02g51430, LOC_Os02g17880, LOC_Os08g45040, LOC_Os08g37810, LOC_Os07g01990, LOC_Os02g37430, LOC_Os06g15600.1, LOC_Os04g49160, LOC_Os09g24540.1, LOC_Os07g12910, LOC_Os02g12480, LOC_Os12g37690,
LOC_Os03g44200, LOC_Os09g38040, LOC_Os09g35860, LOC_Os06g17870, LOC_Os03g12690, LOC_Os09g26780, LOC_Os06g48320, LOC_Os02g21250, LOC_Os04g56720, LOC_Os12g03800, LOC_Os01g68790, LOC_Os03g58580, LOC_Os12g33240, LOC_Os11g14190, LOC_Os01g53079, LOC_Os12g43950, LOC_Os05g32474, LOC_Os05g49370, LOC_Os12g33100, LOC_Os03g57460, LOC_Os05g27950, LOC_Os07g38120, LOC_Os03g52880, LOC_Os01g07970, LOC_Os10g32920.1,
LOC_Os03g60370, LOC_Os02g30460, LOC_Os03g11420, LOC_Os03g08834, LOC_Os03g18680, LOC_Os06g01630, LOC_Os06g13670, LOC_Os01g52390, LOC_Os04g43820, LOC_Os06g21270, LOC_Os07g01550, LOC_Os02g09720.1, LOC_Os02g05900, LOC_Os01g16240, LOC_Os05g51530, LOC_Os05g06770.1, LOC_Os01g64450, LOC_Os06g38950.1, LOC_Os01g03110, LOC_Os05g33550, LOC_Os01g01450.1, LOC_Os03g21630, LOC_Os01g02139, LOC_Os04g39100, LOC_Os06g08720,
LOC_Os08g27840.2, LOC_Os07g35390, LOC_Os01g03740, LOC_Os09g01590, LOC_Os11g06170, LOC_Os10g30090, LOC_Os04g15690, LOC_Os06g41120, LOC_Os02g45660, LOC_Os09g11460, LOC_Os03g25300.2, LOC_Os03g08490.1, LOC_Os11g39130, LOC_Os01g46750, LOC_Os01g22370, LOC_Os02g10520, LOC_Os01g70090, LOC_Os02g33140, LOC_Os03g19510, LOC_Os06g46930, LOC_Os12g43930, LOC_Os02g42220, LOC_Os07g08030, LOC_Os10g38780, LOC_Os03g52370,
LOC_Os06g50120.1, LOC_Os02g18430, LOC_Os01g67090, LOC_Os11g42550, LOC_Os05g01360, LOC_Os04g45900, LOC_Os07g09060, LOC_Os08g38910, LOC_Os02g08364, LOC_Os06g38320, LOC_Os03g60550, LOC_Os01g73140.1, LOC_Os01g62060, LOC_Os02g49950, LOC_Os02g06650, LOC_Os12g13400, LOC_Os02g37254, LOC_Os01g19020, LOC_Os02g39990, LOC_Os05g01990, LOC_Os03g62630, LOC_Os02g15020.1, LOC_Os12g28270, LOC_Os01g07030, LOC_Os06g42790,
LOC_Os05g44770, LOC_Os07g22220, LOC_Os01g58220, LOC_Os03g27310.1, LOC_Os11g04420, LOC_Os08g02120, LOC_Os02g09630, LOC_Os05g50750, LOC_Os03g43650, LOC_Os09g15044, LOC_Os09g25740, LOC_Os02g57600, LOC_Os12g41700, LOC_Os07g32670, LOC_Os04g56646.1, LOC_Os03g08020.1, LOC_Os05g04490, LOC_Os04g58090, LOC_Os05g14300, LOC_Os09g36976, LOC_Os07g08120, LOC_Os02g07490, LOC_Os07g07440, LOC_Os10g41000, LOC_Os07g40790,
LOC_Os12g32760, LOC_Os12g07780, LOC_Os08g04780, LOC_Os06g17410, LOC_Os01g55650, LOC_Os07g36140, LOC_Os04g32850, LOC_Os03g08550.1, LOC_Os03g48300, LOC_Os01g21160, LOC_Os01g01650, LOC_Os03g46681, LOC_Os04g49570, LOC_Os09g22280, LOC_Os03g56790, LOC_Os01g40870.1, LOC_Os08g45210, LOC_Os08g06140, LOC_Os08g43550, LOC_Os03g56234, LOC_Os01g43710.1, LOC_Os01g50720, LOC_Os03g32470, LOC_Os05g45900.1, LOC_Os09g36700,
LOC_Os02g39030, LOC_Os01g68540, LOC_Os09g29380, LOC_Os11g28340, LOC_Os03g58620, LOC_Os11g42940.2, LOC_Os02g57200, LOC_Os06g11800, LOC_Os06g12040, LOC_Os01g66530, LOC_Os10g33800.2, LOC_Os02g10050, LOC_Os01g36080, LOC_Os07g32460, LOC_Os01g31629, LOC_Os03g10320, LOC_Os01g67250, LOC_Os06g45350, LOC_Os09g26900.1, LOC_Os03g15630, LOC_Os04g55159, LOC_Os06g11210, LOC_Os05g28980, LOC_Os01g52460, LOC_Os06g04650,
LOC_Os10g31320, LOC_Os07g17360, LOC_Os07g47710, LOC_Os01g47080, LOC_Os03g20170, LOC_Os01g61440, LOC_Os01g47460, LOC_Os02g22160.1, LOC_Os08g02540, LOC_Os02g04180, LOC_Os07g43670.2, LOC_Os04g49460, LOC_Os07g26110, LOC_Os11g47580, LOC_Os04g20230, LOC_Os05g40300, LOC_Os08g03370.1, LOC_Os05g26840, LOC_Os04g52550, LOC_Os01g01280, LOC_Os08g30480, LOC_Os09g24980, LOC_Os02g11859, LOC_Os11g01370, LOC_Os06g51100,
LOC_Os08g31760, LOC_Os12g43320.1, LOC_Os01g17430, LOC_Os01g55780, LOC_Os07g42640, LOC_Os10g23900, LOC_Os04g40950, LOC_Os10g42820, LOC_Os04g49970, LOC_Os03g03640, LOC_Os11g42500, LOC_Os08g33460, LOC_Os01g51690, LOC_Os03g10510, LOC_Os02g05340, LOC_Os10g30150, LOC_Os10g23100, LOC_Os02g32490.1, LOC_Os05g19570, LOC_Os03g50300, LOC_Os12g26220, LOC_Os04g55290, LOC_Os06g46000.1, LOC_Os02g16500, LOC_Os07g12340,
LOC_Os06g51220, LOC_Os05g05830, LOC_Os02g21880, LOC_Os01g09280, LOC_Os03g60580, LOC_Os05g29974, LOC_Os06g49300.1, LOC_Os02g52140, LOC_Os06g19690, LOC_Os07g27760, LOC_Os07g09320, LOC_Os05g48690, LOC_Os05g20050, LOC_Os07g08960, LOC_Os02g51710, LOC_Os08g04210, LOC_Os01g53350, LOC_Os07g47620, LOC_Os08g16930, LOC_Os03g55776, LOC_Os12g05650, LOC_Os03g45730, LOC_Os07g01140, LOC_Os07g16150, LOC_Os03g05640.1,
LOC_Os04g56740, LOC_Os02g45780, LOC_Os05g39670, LOC_Os05g44070, LOC_Os01g02090, LOC_Os09g10204, LOC_Os11g43900.1, LOC_Os07g35580, LOC_Os06g40090, LOC_Os05g02060, LOC_Os04g58640, LOC_Os06g19444, LOC_Os06g05520, LOC_Os01g56270, LOC_Os07g07340, LOC_Os01g02130, LOC_Os07g46410, LOC_Os05g30500, LOC_Os03g53280, LOC_Os01g25560, LOC_Os02g55640.2, LOC_Os07g36490, LOC_Os04g46910, LOC_Os04g28420, LOC_Os03g17440,
LOC_Os07g10720, LOC_Os12g05660, LOC_Os04g37480, LOC_Os11g11390.1, LOC_Os09g33860.2, LOC_Os09g34040, LOC_Os03g39020, LOC_Os08g12750, LOC_Os08g44210, LOC_Os07g41050, LOC_Os09g25580, LOC_Os06g36490, LOC_Os05g05590, LOC_Os05g45070.1, LOC_Os06g43850.1, LOC_Os12g02370, LOC_Os01g52851, LOC_Os11g24610, LOC_Os03g56300, LOC_Os03g17760, LOC_Os03g61930, LOC_Os06g47890, LOC_Os09g38370, LOC_Os04g31070.1, LOC_Os03g25070,
LOC_Os03g11550, LOC_Os03g63950, LOC_Os03g63480, LOC_Os07g06590.2, LOC_Os03g03164, LOC_Os10g40290, LOC_Os07g14850, LOC_Os06g45660, LOC_Os06g38294, LOC_Os04g36700, LOC_Os07g15880, LOC_Os03g17560, LOC_Os11g42960, LOC_Os04g21710, LOC_Os01g29390, LOC_Os05g15370, LOC_Os09g37330, LOC_Os05g04620, LOC_Os04g33440, LOC_Os02g18850.1, LOC_Os01g48370, LOC_Os09g21470, LOC_Os09g31260, LOC_Os04g55660, LOC_Os02g58340,
LOC_Os12g29580, LOC_Os02g50200, LOC_Os05g29920, LOC_Os08g10020, LOC_Os05g33380, LOC_Os10g11730.1, LOC_Os09g27690, LOC_Os02g17534, LOC_Os07g22350, LOC_Os03g44300, LOC_Os10g14180, LOC_Os03g11060, LOC_Os08g27860, LOC_Os09g27080, LOC_Os02g57854, LOC_Os02g29550, LOC_Os02g34510, LOC_Os03g22950, LOC_Os09g06770.1, LOC_Os04g58180, LOC_Os03g55590, LOC_Os03g61200, LOC_Os08g43580.1, LOC_Os01g58870, LOC_Os03g07400,
LOC_Os06g37020, LOC_Os03g01570, LOC_Os01g23630, LOC_Os03g48180, LOC_Os06g05080, LOC_Os12g18729, LOC_Os01g08700, LOC_Os10g40410, LOC_Os06g50880, LOC_Os02g21080, LOC_Os11g03730, LOC_Os04g49450, LOC_Os01g74200, LOC_Os02g43600, LOC_Os01g69870, LOC_Os08g41100, LOC_Os01g68940.1, LOC_Os02g21460, LOC_Os06g12790, LOC_Os11g07040.2, LOC_Os10g36180, LOC_Os02g30714, LOC_Os10g37180, LOC_Os03g10200, LOC_Os08g05480,
LOC_Os04g29920, LOC_Os02g49450, LOC_Os11g33270, LOC_Os02g49980, LOC_Os05g46280, LOC_Os01g22490, LOC_Os11g06720, LOC_Os10g32700.1, LOC_Os03g18180.1, LOC_Os07g39590, LOC_Os04g35300, LOC_Os06g10880, LOC_Os08g43190, LOC_Os01g14100, LOC_Os01g48990, LOC_Os12g08260, LOC_Os11g05880.1, LOC_Os10g32550, LOC_Os10g03850, LOC_Os04g59150, LOC_Os06g46366, LOC_Os03g15730, LOC_Os03g29184, LOC_Os08g30370, LOC_Os02g04120,
LOC_Os01g26120, LOC_Os07g45090, LOC_Os03g17070, LOC_Os01g54600, LOC_Os12g05260, LOC_Os09g08670, LOC_Os01g09560.1, LOC_Os03g53650, LOC_Os07g39630, LOC_Os02g02320, LOC_Os05g45840, LOC_Os02g48720.1, LOC_Os04g02830.1, LOC_Os10g22960, LOC_Os02g50810, LOC_Os10g31850, LOC_Os01g62110.2, LOC_Os04g44650, LOC_Os01g46400.1, LOC_Os06g05060, LOC_Os03g09080, LOC_Os02g50130, LOC_Os08g34190, LOC_Os03g47034, LOC_Os12g29340,
LOC_Os04g09570, LOC_Os10g06630, LOC_Os02g07870.1, LOC_Os07g10410, LOC_Os05g08570, LOC_Os06g45140, LOC_Os02g48350, LOC_Os07g29794, LOC_Os02g57420, LOC_Os03g55850.1, LOC_Os05g24601, LOC_Os03g03180, LOC_Os01g69950, LOC_Os05g15850, LOC_Os03g64320, LOC_Os07g05950, LOC_Os04g52370, LOC_Os06g10960, LOC_Os06g08540.1, LOC_Os03g02040.2, LOC_Os05g40040, LOC_Os01g65880, LOC_Os08g33940, LOC_Os02g24642, LOC_Os03g58764,
LOC_Os04g33600, LOC_Os01g56470, LOC_Os02g50845, LOC_Os02g35180.2, LOC_Os12g36194, LOC_Os12g44150.1, LOC_Os10g38489, LOC_Os09g39180, LOC_Os02g42314, LOC_Os02g49332, LOC_Os01g50160.2, LOC_Os03g18980.1, LOC_Os03g42840, LOC_Os01g31800, LOC_Os06g43650, LOC_Os01g04750, LOC_Os03g57040.1, LOC_Os03g58110, LOC_Os03g19275, LOC_Os01g48770, LOC_Os02g07880, LOC_Os09g10950, LOC_Os06g44374, LOC_Os03g26860, LOC_Os01g48390,
LOC_Os06g44010, LOC_Os04g28180, LOC_Os05g40410, LOC_Os01g21440, LOC_Os03g20670, LOC_Os01g07040, LOC_Os06g05440, LOC_Os05g03150, LOC_Os03g18850, LOC_Os12g41220, LOC_Os03g12990, LOC_Os02g49530, LOC_Os12g26880, LOC_Os01g70100, LOC_Os06g41840, LOC_Os04g54220, LOC_Os05g26194, LOC_Os10g28080, LOC_Os03g03820, LOC_Os09g20830, LOC_Os06g05860, LOC_Os07g02810, LOC_Os10g35300, LOC_Os01g61880, LOC_Os09g27140,
LOC_Os09g16920, LOC_Os11g08210, LOC_Os02g35200, LOC_Os12g36760, LOC_Os03g15460, LOC_Os05g43820, LOC_Os03g62490, LOC_Os04g36600, LOC_Os03g25790, LOC_Os06g06230, LOC_Os05g11950.1, LOC_Os02g57450, LOC_Os07g26940, LOC_Os10g38276, LOC_Os06g46900, LOC_Os08g10450, LOC_Os05g45030, LOC_Os02g35840, LOC_Os03g43860, LOC_Os05g07050, LOC_Os01g18670, LOC_Os06g21410.2, LOC_Os02g46610, LOC_Os01g72520, LOC_Os03g64050,
LOC_Os10g42299, LOC_Os01g65080, LOC_Os06g47544, LOC_Os10g02360, LOC_Os02g36550, LOC_Os12g37870, LOC_Os01g01307.2, LOC_Os11g32240, LOC_Os03g10240, LOC_Os07g37030, LOC_Os04g28280, LOC_Os04g58390, LOC_Os07g37210, LOC_Os02g13870, LOC_Os10g02350, LOC_Os07g31270, LOC_Os05g48310, LOC_Os04g40910, LOC_Os07g46170, LOC_Os03g53070, LOC_Os02g38350, LOC_Os08g25799, LOC_Os07g33898, LOC_Os11g08380.2, LOC_Os07g25430,
LOC_Os12g13890, LOC_Os06g35520, LOC_Os05g38880, LOC_Os08g44950, LOC_Os06g50000, LOC_Os06g08670, LOC_Os07g01910, LOC_Os04g40510, LOC_Os05g27940, LOC_Os05g49260.1, LOC_Os11g01880, LOC_Os06g22394, LOC_Os09g36460, LOC_Os06g50230, LOC_Os06g17440, LOC_Os03g47034.1, LOC_Os01g11480, LOC_Os06g06250, LOC_Os03g07430, LOC_Os06g06790.1, LOC_Os04g44900, LOC_Os07g36190, LOC_Os01g19840, LOC_Os12g01740, LOC_Os01g21180.1,
LOC_Os05g06280, LOC_Os03g15080, LOC_Os09g15330, LOC_Os08g14760.1, LOC_Os04g47180, LOC_Os06g45380, LOC_Os10g40120, LOC_Os01g67370, LOC_Os05g38610, LOC_Os10g36670, LOC_Os02g34250, LOC_Os03g05334, LOC_Os08g43580, LOC_Os02g45870, LOC_Os08g01770, LOC_Os12g13340, LOC_Os02g55110, LOC_Os09g28850, LOC_Os09g29070, LOC_Os06g23440, LOC_Os03g24160, LOC_Os03g17740, LOC_Os08g44450, LOC_Os08g37960, LOC_Os08g06090,
LOC_Os04g02830, LOC_Os04g44470, LOC_Os01g68680, LOC_Os03g60870.1, LOC_Os08g04440, LOC_Os01g71190, LOC_Os12g42310, LOC_Os10g32960, LOC_Os12g32380, LOC_Os05g11550, LOC_Os03g34040, LOC_Os03g63540, LOC_Os12g18650, LOC_Os03g19520, LOC_Os01g67220, LOC_Os04g56620, LOC_Os07g07470, LOC_Os10g41490, LOC_Os05g36994, LOC_Os04g32860, LOC_Os08g08110, LOC_Os02g58670, LOC_Os03g51040, LOC_Os11g24610.1, LOC_Os12g42180,
LOC_Os03g42100, LOC_Os04g59494, LOC_Os06g04399, LOC_Os07g46750, LOC_Os02g18480, LOC_Os06g51240, LOC_Os08g03640.1, LOC_Os06g09450.1, LOC_Os09g25314, LOC_Os01g31470, LOC_Os04g40850.2, LOC_Os12g25690, LOC_Os05g45110.2, LOC_Os03g15410, LOC_Os02g36414.1, LOC_Os01g31690, LOC_Os01g37800.1, LOC_Os07g08070.1, LOC_Os01g05090, LOC_Os10g42540, LOC_Os02g38980, LOC_Os12g10880, LOC_Os05g30980.1, LOC_Os06g48160, LOC_Os08g02080,
LOC_Os02g05030, LOC_Os04g38420, LOC_Os03g43890, LOC_Os01g32790, LOC_Os03g49230, LOC_Os12g24020, LOC_Os04g01674.2, LOC_Os01g03510, LOC_Os03g20630, LOC_Os04g16734, LOC_Os01g72950, LOC_Os04g41340, LOC_Os01g64840.1, LOC_Os12g14110, LOC_Os10g20600, LOC_Os01g22520, LOC_Os08g04310, LOC_Os04g02510, LOC_Os01g15010, LOC_Os10g21460, LOC_Os01g40200, LOC_Os03g16790, LOC_Os05g09440, LOC_Os03g17860, LOC_Os03g55050,
LOC_Os03g53600, LOC_Os04g51160, LOC_Os01g21250, LOC_Os01g57460, LOC_Os02g30624, LOC_Os03g08170, LOC_Os09g39370, LOC_Os01g64370, LOC_Os01g25065, LOC_Os03g58520, LOC_Os04g01980, LOC_Os01g48420, LOC_Os05g04450.2, LOC_Os02g03110, LOC_Os01g07050, LOC_Os01g54739, LOC_Os09g30980.1, LOC_Os08g40140, LOC_Os02g37590, LOC_Os01g47470, LOC_Os01g22520.1, LOC_Os06g28950, LOC_Os04g34100, LOC_Os11g16320, LOC_Os01g54960,
LOC_Os04g45070, LOC_Os11g38920, LOC_Os11g05494, LOC_Os04g47130, LOC_Os05g01470, LOC_Os12g41110, LOC_Os06g09830, LOC_Os07g47460, LOC_Os02g35480, LOC_Os09g19954, LOC_Os04g44400, LOC_Os04g52660, LOC_Os01g61670, LOC_Os06g12220, LOC_Os02g33080, LOC_Os07g05580.1, LOC_Os03g32314, LOC_Os05g27660, LOC_Os01g32300, LOC_Os03g25280.2, LOC_Os02g05920, LOC_Os02g14170, LOC_Os08g44290, LOC_Os08g38900.1, LOC_Os06g07878,
LOC_Os04g55060, LOC_Os03g13560, LOC_Os07g43940, LOC_Os06g21590, LOC_Os12g17600, LOC_Os03g16709, LOC_Os01g16120, LOC_Os05g39260, LOC_Os10g22330, LOC_Os03g03830, LOC_Os10g32970, LOC_Os12g38310, LOC_Os02g56030, LOC_Os03g64260, LOC_Os01g40860, LOC_Os09g15420.1, LOC_Os03g31740, LOC_Os11g29340, LOC_Os01g58380, LOC_Os08g06210, LOC_Os02g02130, LOC_Os03g18600.1, LOC_Os11g11100, LOC_Os06g44060, LOC_Os07g47660,
LOC_Os01g62020, LOC_Os02g46620, LOC_Os05g51180, LOC_Os01g48390.1, LOC_Os10g36550, LOC_Os05g45730, LOC_Os07g38300, LOC_Os10g23220, LOC_Os07g25420.2, LOC_Os06g40450, LOC_Os06g20150.1, LOC_Os02g22380, LOC_Os01g54670, LOC_Os01g07880, LOC_Os12g13320, LOC_Os06g16410.1, LOC_Os01g43360, LOC_Os12g11830, LOC_Os07g42450, LOC_Os04g52130, LOC_Os05g47950, LOC_Os05g04960.1, LOC_Os04g16764, LOC_Os08g36630.1, LOC_Os11g48030,
LOC_Os11g03370, LOC_Os09g37006, LOC_Os08g18110, LOC_Os06g11430, LOC_Os01g25386.1, LOC_Os04g42980.1, LOC_Os09g10000, LOC_Os01g60650, LOC_Os03g49510, LOC_Os06g14550.1, LOC_Os04g56450, LOC_Os10g41550, LOC_Os03g25150, LOC_Os05g37400, LOC_Os06g05400, LOC_Os07g38840, LOC_Os04g36859.2, LOC_Os09g20220, LOC_Os10g10870, LOC_Os05g29030, LOC_Os01g43020.1, LOC_Os06g03940, LOC_Os07g38940, LOC_Os05g33290, LOC_Os01g34480,
LOC_Os10g05950, LOC_Os09g36100, LOC_Os11g47530, LOC_Os06g49480.1, LOC_Os07g38600, LOC_Os04g57930, LOC_Os10g25870, LOC_Os06g50840, LOC_Os09g39440, LOC_Os09g32760, LOC_Os03g25320.1, LOC_Os03g17710, LOC_Os02g39590, LOC_Os01g40630.1, LOC_Os05g01510, LOC_Os07g09340, LOC_Os09g00999, LOC_Os07g19210, LOC_Os10g25674, LOC_Os09g35780, LOC_Os11g05860, LOC_Os10g39420, LOC_Os06g40650, LOC_Os01g07390, LOC_Os08g22852,
LOC_Os04g56760, LOC_Os12g43390, LOC_Os08g43130, LOC_Os02g26660, LOC_Os03g13150, LOC_Os05g02250, LOC_Os09g38320, LOC_Os05g46360, LOC_Os07g25710, LOC_Os12g37610, LOC_Os08g44320, LOC_Os04g53760, LOC_Os06g08850, LOC_Os02g55600, LOC_Os05g02220, LOC_Os03g58040.1, LOC_Os05g01940, LOC_Os06g11650, LOC_Os02g56990, LOC_Os03g06570, LOC_Os07g23640, LOC_Os03g58630, LOC_Os10g41470, LOC_Os02g40010, LOC_Os07g26690,
LOC_Os10g23820, LOC_Os03g42130, LOC_Os02g48470.1, LOC_Os02g54650, LOC_Os01g74300, LOC_Os10g41410, LOC_Os02g01250, LOC_Os02g39580, LOC_Os07g07350, LOC_Os06g05550, LOC_Os09g17740, LOC_Os02g43690, LOC_Os09g37976, LOC_Os09g21710, LOC_Os09g38540, LOC_Os12g21700, LOC_Os04g45130, LOC_Os08g36310, LOC_Os11g40410, LOC_Os06g44270, LOC_Os03g56310, LOC_Os12g02200, LOC_Os06g39718, LOC_Os02g04100, LOC_Os05g05140,
LOC_Os08g05660, LOC_Os02g41954, LOC_Os05g35780, LOC_Os06g05184, LOC_Os04g08310, LOC_Os08g40850, LOC_Os11g11960, LOC_Os04g32550.1, LOC_Os05g34180, LOC_Os08g27090, LOC_Os12g01370, LOC_Os12g33300, LOC_Os01g08670, LOC_Os07g12150, LOC_Os01g34700, LOC_Os03g12238, LOC_Os11g16320.1, LOC_Os03g20340, LOC_Os09g37012, LOC_Os06g06980.2, LOC_Os12g06100, LOC_Os10g32060, LOC_Os07g09520.2, LOC_Os04g35170, LOC_Os09g15430,
LOC_Os08g33210, LOC_Os06g04169, LOC_Os03g50070, LOC_Os10g37670, LOC_Os06g27560.2, LOC_Os03g18580, LOC_Os01g04720, LOC_Os01g63690, LOC_Os11g07970, LOC_Os06g39870, LOC_Os03g07300, LOC_Os07g31490, LOC_Os04g52504, LOC_Os09g23620, LOC_Os12g42980, LOC_Os02g04740, LOC_Os11g07020, LOC_Os07g31960, LOC_Os09g13870, LOC_Os03g01230, LOC_Os07g13530.1, LOC_Os04g35180, LOC_Os01g58890, LOC_Os01g64780, LOC_Os12g40570,
LOC_Os03g11570, LOC_Os12g03810, LOC_Os07g36210.2, LOC_Os06g12150, LOC_Os08g01410, LOC_Os08g43540, LOC_Os05g50230, LOC_Os03g10780, LOC_Os01g22490.1, LOC_Os07g13770, LOC_Os01g74190, LOC_Os02g12870, LOC_Os10g17740, LOC_Os03g41130, LOC_Os02g43830, LOC_Os01g03750, LOC_Os03g55730, LOC_Os03g49710, LOC_Os11g03970, LOC_Os10g34670, LOC_Os02g58230, LOC_Os02g09960, LOC_Os02g37940, LOC_Os03g08360, LOC_Os12g12170,
LOC_Os08g39370, LOC_Os10g10080, LOC_Os02g10730.1, LOC_Os02g40500.1, LOC_Os07g08970, LOC_Os01g54080, LOC_Os05g05680, LOC_Os07g22720, LOC_Os11g28600, LOC_Os01g58220.1, LOC_Os02g09220.1, LOC_Os08g44460, LOC_Os11g29700, LOC_Os05g41780, LOC_Os07g45320.1, LOC_Os08g31630, LOC_Os02g39630, LOC_Os03g03690, LOC_Os01g04330, LOC_Os07g32340, LOC_Os11g07680, LOC_Os07g08820, LOC_Os02g07260, LOC_Os04g16970, LOC_Os08g06430,
LOC_Os09g04680, LOC_Os03g55850, LOC_Os03g18030, LOC_Os05g23393, LOC_Os06g20620, LOC_Os06g04220, LOC_Os05g44390, LOC_Os01g71860.1, LOC_Os03g14370, LOC_Os06g43570, LOC_Os11g01040.2, LOC_Os11g38040, LOC_Os11g01530, LOC_Os09g19640, LOC_Os08g03600, LOC_Os03g09170, LOC_Os03g16690, LOC_Os09g39650, LOC_Os05g02990, LOC_Os01g60860, LOC_Os06g50370, LOC_Os04g02354.1, LOC_Os03g18590.1, LOC_Os03g64300, LOC_Os09g33559.1,
LOC_Os03g12350, LOC_Os11g24070, LOC_Os06g20820, LOC_Os06g09290, LOC_Os01g46400, LOC_Os01g18100, LOC_Os10g21352, LOC_Os01g16900.1, LOC_Os04g29550, LOC_Os02g33710.1, LOC_Os01g72130, LOC_Os12g42876, LOC_Os02g21040, LOC_Os11g33240, LOC_Os09g22440.2, LOC_Os04g32330.1, LOC_Os04g56690, LOC_Os08g04250, LOC_Os03g56190.1, LOC_Os04g16680, LOC_Os01g41660, LOC_Os03g54890, LOC_Os05g46510, LOC_Os02g37060, LOC_Os05g07120,
LOC_Os12g36680, LOC_Os05g48900, LOC_Os03g20370, LOC_Os02g11050.1, LOC_Os03g57040, LOC_Os01g24690.1, LOC_Os01g50450, LOC_Os11g43950, LOC_Os05g14880, LOC_Os02g48870, LOC_Os05g48890, LOC_Os07g09620, LOC_Os09g39430, LOC_Os05g38400.1, LOC_Os03g01320, LOC_Os01g40040, LOC_Os01g50370, LOC_Os09g12750, LOC_Os10g39010, LOC_Os09g07920, LOC_Os03g50410, LOC_Os03g15033, LOC_Os01g03530, LOC_Os05g38230, LOC_Os03g27450,
LOC_Os05g08920, LOC_Os07g27870, LOC_Os06g14620, LOC_Os08g35760, LOC_Os11g03300, LOC_Os08g17294, LOC_Os10g29514, LOC_Os02g53160, LOC_Os01g57730, LOC_Os10g42650, LOC_Os07g02700, LOC_Os04g31900, LOC_Os05g02020, LOC_Os02g44910, LOC_Os12g07230, LOC_Os05g49200, LOC_Os06g03660, LOC_Os06g01304, LOC_Os10g41400, LOC_Os04g52390, LOC_Os04g58800, LOC_Os07g40290, LOC_Os09g36860, LOC_Os06g48050, LOC_Os06g39624,
LOC_Os06g51480, LOC_Os01g59600, LOC_Os08g03570.1, LOC_Os03g46410, LOC_Os01g68480, LOC_Os10g39660, LOC_Os01g71200.1, LOC_Os01g41240, LOC_Os10g05680, LOC_Os05g04680, LOC_Os05g43540, LOC_Os12g10730, LOC_Os08g38710, LOC_Os06g22380, LOC_Os09g32520, LOC_Os06g02390, LOC_Os03g15920, LOC_Os01g72900, LOC_Os01g39330, LOC_Os03g21840, LOC_Os01g10370, LOC_Os01g34870, LOC_Os09g23160, LOC_Os04g28090, LOC_Os06g17390,
LOC_Os07g48550.1, LOC_Os01g49026, LOC_Os08g44250.1, LOC_Os03g12290.1, LOC_Os02g48980, LOC_Os01g26070, LOC_Os11g29190, LOC_Os09g04730, LOC_Os01g20780, LOC_Os06g34450, LOC_Os01g42650, LOC_Os03g45260, LOC_Os04g50030.1, LOC_Os01g01970, LOC_Os08g28680, LOC_Os06g02420, LOC_Os06g07969.1, LOC_Os01g11600, LOC_Os04g16830, LOC_Os07g38990, LOC_Os01g09990, LOC_Os03g60509, LOC_Os05g47730, LOC_Os05g07640, LOC_Os07g41230,
LOC_Os01g25030.1, LOC_Os03g10050, LOC_Os05g45910.1, LOC_Os02g47000, LOC_Os06g45080, LOC_Os06g43570.1, LOC_Os02g39570, LOC_Os04g52720, LOC_Os06g24711, LOC_Os03g11260, LOC_Os01g45640, LOC_Os01g21630, LOC_Os11g02240, LOC_Os02g47190, LOC_Os01g58000, LOC_Os10g23310, LOC_Os05g30030, LOC_Os09g27260, LOC_Os02g42440, LOC_Os03g54100, LOC_Os09g25460.1, LOC_Os04g01740, LOC_Os08g09200, LOC_Os01g46080.1, LOC_Os01g14650.2,
LOC_Os01g04200, LOC_Os08g17160, LOC_Os04g52300, LOC_Os07g10256, LOC_Os12g30030, LOC_Os02g50350, LOC_Os06g44160.1, LOC_Os05g36910, LOC_Os05g29000.2, LOC_Os02g25020, LOC_Os03g48540, LOC_Os05g05740, LOC_Os02g50600, LOC_Os06g05380, LOC_Os08g19114, LOC_Os11g34460, LOC_Os11g38810, LOC_Os03g01222, LOC_Os05g41670.1, LOC_Os03g56410, LOC_Os06g30060, LOC_Os11g38520, LOC_Os03g07150, LOC_Os11g29290.3, LOC_Os01g55799,
LOC_Os03g63999, LOC_Os08g25010, LOC_Os02g10780, LOC_Os03g51530, LOC_Os01g08470, LOC_Os08g34270, LOC_Os02g34990.1, LOC_Os03g61990.1, LOC_Os03g15570, LOC_Os10g31820, LOC_Os09g25410, LOC_Os03g59170, LOC_Os03g04570, LOC_Os06g44620, LOC_Os08g10410, LOC_Os03g07570, LOC_Os05g31740, LOC_Os07g02870, LOC_Os02g33770, LOC_Os12g37780, LOC_Os12g08564, LOC_Os02g02370.2, LOC_Os02g11820, LOC_Os03g18890.1, LOC_Os01g54700

Cell type: root hair cell, root epidermis
Plant Ontology: PO:0000256
